# central plaque of mitotic spindle pole body

Organism: Candida albicans SC5314
Source: Gene Ontology annotations
Aspect: cellular component
Evidence codes: IEA electronic annotation

One of three laminate structures that form the mitotic spindle pole body; the inner plaque is on the nuclear face of the spindle pole body.

Genes annotated directly (1):
- CMD1 (calmodulin): located in, IEA

Identifier: GO:0061493
Parent terms: is a central plaque of spindle pole body; part of mitotic spindle pole body
